Organism: Homo sapiens
Source: Probes & Drugs

Targets (4):
- PDE4D (phosphodiesterase 4D): cellular pActivity 5.33
- PDE4C (phosphodiesterase 4C): cellular pActivity 5.33
- PDE4B (phosphodiesterase 4B): cellular pActivity 5.33
- PDE4A (phosphodiesterase 4A): cellular pActivity 5.33

Compound: TETRAFLUOROPHTHALIMIDES
